blue cone monochromacy
Xenopus tropicalis, Alliance of Genome Resources disease annotations

An achromatopsia that is characterized by severely impaired color discrimination, low visual acuity, nystagmus, photophobia due to the absence of functional long wavelength-sensitive and medium wavelength-sensitive cones in the retina and has material basis in alteration in the red (OPN1LW) and green (OPN1MW) visual pigment gene cluster on chromosome Xq28 or in the locus control region for the red and green pigment genes, located adjacent to and 5-prime of the pigment gene cluster.

Identifier: DOID:0050679
Synonyms: BCM; blue cone monochromatism; color blindness blue mono cone monochromatic type; CONE MONOCHROMATISM
Parent terms: is a X-linked recessive disease; is a achromatopsia
Evidence codes: IEA electronic annotation

Associated genes (1):
- opn1lw (opsin 1 (cone pigments), long-wave-sensitive): implicated via orthology, IEA based on OPN1LW (Hsa), OPN1MW (Hsa), Opn1mw (Mmu)
